Set: cellular response to ionizing radiation
Species: Homo sapiens
Database: Harmonizome dataset GO Biological Process Annotations 2015
Description: Any process that results in a change in state or activity of a cell (in terms of movement, secretion, enzyme production, gene expression, etc.) as a result of a ionizing radiation stimulus. Ionizing radiation is radiation with sufficient energy to remove electrons from atoms and may arise from spontaneous decay of unstable isotopes, resulting in alpha and beta particles and gamma rays. Ionizing radiation also includes X-rays. (Gene Ontology, GO_0071479)
Link: http://amigo.geneontology.org/amigo/term/GO:0071479
Set type: biological process

Genes (47):
- GRB2 (growth factor receptor bound protein 2)
- ELK1 (ETS transcription factor ELK1)
- SFRP1 (secreted frizzled related protein 1)
- GTF2H5 (general transcription factor IIH subunit 5)
- RAD51AP1 (RAD51 associated protein 1)
- SIRT1 (sirtuin 1)
- CRYAB (crystallin alpha B)
- BLM (BLM RecQ like helicase)
- ITGB1 (integrin subunit beta 1)
- EGR1 (early growth response 1)
- TLK2 (tousled like kinase 2)
- FIGNL1 (fidgetin like 1)
- RAD51 (RAD51 recombinase)
- CLOCK (clock circadian regulator)
- XRCC5 (X-ray repair cross complementing 5)
- HUS1 (HUS1 checkpoint clamp component)
- TP53 (tumor protein p53)
- INTS7 (integrator complex subunit 7)
- TMEM109 (transmembrane protein 109)
- INO80 (INO80 complex ATPase subunit)
- BCL2L1 (BCL2 like 1)
- RHOB (ras homolog family member B)
- NIPBL (NIPBL cohesin loading factor)
- SFRP2 (secreted frizzled related protein 2)
- ATR (ATR checkpoint kinase)
- SPIDR (scaffold protein involved in DNA repair)
- ATM (ATM serine/threonine kinase)
- SNAI2 (snail family transcriptional repressor 2)
- WRN (WRN RecQ like helicase)
- YAP1 (Yes1 associated transcriptional regulator)
- ECT2 (epithelial cell transforming 2)
- RAD9A (RAD9 checkpoint clamp component A)
- MGMT (O-6-methylguanine-DNA methyltransferase)
- MAPK14 (mitogen-activated protein kinase 14)
- XRCC6 (X-ray repair cross complementing 6)
- RAD1 (RAD1 checkpoint DNA exonuclease)
- NOX4 (NADPH oxidase 4)
- TSPYL5 (TSPY like 5)
- IFI16 (interferon gamma inducible protein 16)
- RHNO1 (RAD9-HUS1-RAD1 interacting nuclear orphan 1)
- GADD45A (growth arrest and DNA damage inducible alpha)
- CDKN1A (cyclin dependent kinase inhibitor 1A)
- NET1 (neuroepithelial cell transforming 1)
- DDIAS (DNA damage induced apoptosis suppressor)
- SWI5 (SWI5 homologous recombination repair protein)
- EEF1D (eukaryotic translation elongation factor 1 delta)
- CYBA (cytochrome b-245 alpha chain)
